Organism: Xenopus tropicalis
Source: Gene Ontology annotations
Aspect: biological process
Evidence codes: IBA biological aspect of ancestor; IEA electronic annotation; ISS sequence or structural similarity

Genes annotated directly (3):
- cnot2 (CCR4-NOT transcription complex subunit 2): acts upstream of or within, IEA | involved in, IBA
- cnot3 (CCR4-NOT transcription complex subunit 3): acts upstream of or within, IEA | involved in, IBA
- elavl1 (ELAV like RNA binding protein 1): acts upstream of or within, ISS

Further genes annotated to more specific terms (1):
loxl2

GO term: regulation of stem cell population maintenance
Any process that modulates the frequency, rate or extent of stem cell population maintenance.
Identifier: GO:2000036
Parent terms: is a regulation of developmental process; is a regulation of multicellular organismal process
Regulates: regulates stem cell population maintenance
Child terms with annotated genes: negative regulation of stem cell population maintenance (1)
